multiple mitochondrial dysfunctions syndrome 2
Homo sapiens, Rat Genome Database disease ontology annotations

A multiple mitochondrial dysfunctions syndrome that is characterized by increased serum glycine and lactate, developmental regression in infancy, an encephalopathic disease course with seizures, spasticity, loss of head control, and abnormal movement, and has material basis in autosomal recessive inheritance of homozygous mutation in the bolA family member 3 gene on chromosome 2p13.

Identifier: DOID:0080134
Synonyms: BOLA3 deficiency; MMDS2; multiple mitochondrial dysfunctions syndrome 2 with hyperglycinemia
Parent terms: is a autosomal recessive disease; is a multiple mitochondrial dysfunctions syndrome; is a glycine encephalopathy
Evidence codes: IAGP association of genotype and phenotype

Genes annotated directly (1):
- BOLA3 (bolA family member 3): IAGP from ClinVar; IAGP from OMIM; IAGP from ClinVar PMID:21944046; 3 more
